Disease: nemaline myopathy 9
Species: Xenopus laevis
Database: Alliance of Genome Resources disease annotations
Description: A nemaline myopathy characterized by onset in early infancy of muscle weakness with variable severity that has material basis in homozygous or compound heterozygous mutation in the KLHL41 gene on chromosome 2q31.
Identifier: DOID:0110929
Synonyms: NEM9
Parent terms: is a autosomal recessive disease; is a nemaline myopathy
Evidence codes: IEA electronic annotation

Associated genes (2):
- klhl41.L (kelch like family member 41 L homeolog): implicated via orthology, IEA based on KLHL41 (Hsa)
- klhl41.S (kelch like family member 41 S homeolog): implicated via orthology, IEA based on KLHL41 (Hsa)
